MP_ABNORMAL_PEYER_S_PATCH_NUMBER
Mus musculus, MSigDB 2026.2.Mm, Mammalian Phenotype Ontology

anomaly in the number of the protruding lymphoid tissue located on the mucosa of the small intestine that is composed of densely packed B cell follicles

Exact source: MP:0008131

Members (26):
Nfkbia Tnf Cacnb4 Tnfrsf1a Sash3 Relb Nfkb1 Cbfb Bcl3 Runx1 Itga4 Tnfrsf11a Tnfsf11 Ighm Rigi Nod2 Gcsam Tox Fgl2 Tgfb1 Cxcl13 Ctnnb1 Nkx2-3 Gfra1 Sppl2a
Ccr6
